X-linked severe combined immunodeficiency
Rattus norvegicus, Rat Genome Database disease ontology annotations

A severe combined immunodeficiency that is a X-linked SCID that has material basis in mutations in genes encoding common gamma chain proteins shared by the interleukin (IL-2,4,7,9,16 and21) receptors resulting in a non-functional gamma chain, defective interleukin signalling, minimal or ascent T- and NK cells and non-functional B-cells.

Identifier: DOID:0060013
Synonyms: gamma chain deficiency; IMD4; Immunodeficiency 4; SCIDX; SCID-X1; SCIDX1
Parent terms: is a X-linked recessive disease; is a severe combined immunodeficiency
Evidence codes: IMP mutant phenotype; ISO sequence orthology

Genes annotated directly (3):
- Il2rg<em2Kyo>: IMP PMID:20111598
- Il2rg (interleukin 2 receptor subunit gamma): IMP PMID:20111598; ISO from OMIM; ISO from ClinVar PMID:10444186
- Il2rg<em1Kyo>: IMP PMID:20111598
